Organism: Homo sapiens
Source: GenCC gene-disease validity submissions

Genes (1):
- APP (amyloid beta precursor protein): supportive (autosomal dominant, Orphanet) PMID:20697050

Disease: ABeta amyloidosis, Italian type
Identifier: MONDO:0017947
